RNA nuclear export complex (GO:0042565)
Homo sapiens, miEAA, GO Annotations indirect mature

microRNAs (104):
hsa-let-7b-5p, hsa-miR-106a-5p, hsa-miR-106b-5p, hsa-miR-1184, hsa-miR-122-5p, hsa-miR-1245b-3p, hsa-miR-1250-3p, hsa-miR-1250-5p, hsa-miR-1260b, hsa-miR-1301-3p, hsa-miR-1304-3p, hsa-miR-130a-3p, hsa-miR-130b-3p, hsa-miR-143-5p, hsa-miR-1468-3p, hsa-miR-149-5p, hsa-miR-153-5p, hsa-miR-16-5p, hsa-miR-17-5p, hsa-miR-181a-5p, hsa-miR-181b-5p, hsa-miR-181c-5p, hsa-miR-181d-5p, hsa-miR-186-5p, hsa-miR-197-3p,
hsa-miR-19a-3p, hsa-miR-19b-3p, hsa-miR-203a-3p, hsa-miR-205-5p, hsa-miR-2054, hsa-miR-20a-5p, hsa-miR-20b-5p, hsa-miR-216a-5p, hsa-miR-22-5p, hsa-miR-29a-3p, hsa-miR-301a-3p, hsa-miR-301b-3p, hsa-miR-302c-5p, hsa-miR-31-3p, hsa-miR-3120-3p, hsa-miR-3135b, hsa-miR-3148, hsa-miR-3190-3p, hsa-miR-320a-3p, hsa-miR-324-5p, hsa-miR-339-5p, hsa-miR-3613-3p, hsa-miR-3652, hsa-miR-3666, hsa-miR-425-3p,
hsa-miR-4282, hsa-miR-4295, hsa-miR-4418, hsa-miR-4423-5p, hsa-miR-4430, hsa-miR-4491, hsa-miR-451b, hsa-miR-454-3p, hsa-miR-4657, hsa-miR-4660, hsa-miR-4671-5p, hsa-miR-4696, hsa-miR-4760-3p, hsa-miR-483-3p, hsa-miR-500a-3p, hsa-miR-504-3p, hsa-miR-5047, hsa-miR-509-3-5p, hsa-miR-509-5p, hsa-miR-519a-3p, hsa-miR-519b-3p, hsa-miR-519c-3p, hsa-miR-519d-3p, hsa-miR-526b-3p, hsa-miR-548aj-5p,
hsa-miR-548aw, hsa-miR-548az-5p, hsa-miR-548f-5p, hsa-miR-548g-5p, hsa-miR-548t-5p, hsa-miR-548x-5p, hsa-miR-552-5p, hsa-miR-5683, hsa-miR-5696, hsa-miR-5698, hsa-miR-577, hsa-miR-579-3p, hsa-miR-6124, hsa-miR-615-3p, hsa-miR-6499-3p, hsa-miR-6501-5p, hsa-miR-664a-3p, hsa-miR-664b-3p, hsa-miR-6715b-3p, hsa-miR-6736-3p, hsa-miR-6787-3p, hsa-miR-6794-3p, hsa-miR-6833-5p, hsa-miR-6890-3p, hsa-miR-744-3p,
hsa-miR-744-5p, hsa-miR-92b-3p, hsa-miR-93-5p, hsa-miR-944
